Organism: Mus musculus
Source: miEAA, NPInter mature

microRNAs (11):
mmu-miR-100-5p, mmu-miR-25-3p, mmu-miR-32-5p, mmu-miR-363-3p, mmu-miR-367-3p, mmu-miR-483-3p, mmu-miR-883b-3p, mmu-miR-92a-3p, mmu-miR-92b-3p, mmu-miR-99a-5p, mmu-miR-99b-3p

microRNA set: Lpin1
